Disease: anterior segment dysgenesis 1
Species: Xenopus tropicalis
Database: Alliance of Genome Resources disease annotations
Description: An anterior segment dysgenesis that has material basis in heterozygous mutation in the PITX3 gene on chromosome 10q24.
Identifier: DOID:0080606
Synonyms: ANTERIOR SEGMENT DYSGENESIS 1, MULTIPLE SUBTYPES; ASGD1
Parent terms: is a autosomal dominant disease; is a anterior segment dysgenesis
Evidence codes: IEA electronic annotation

Associated genes (1):
- pitx3 (paired like homeodomain 3): implicated via orthology, IEA based on PITX3 (Hsa)
